Organism: Homo sapiens
Source: Harmonizome dataset TargetScan Predicted Nonconserved microRNA Targets
Set type: microRNA
Association: target gene-microRNA associations predicted using nonconserved miRNA seed sequences
Measurement: association by computational motif search

Genes (1280):
ITGA2B, HOXA11, SLC17A1, SMU1, RUSC1, PPIA, RBM24, RBM22, PRR32, FGFR1OP2, CCNP, HRCT1, ZFTRAF1, BCO1, SLC29A3, NIPAL4, OLFML1, KLF1, NUP214, DUOX2, PXMP4, HDAC4, CERS3, TMEM101, DTWD1,
CSAD, FAM120B, TXNL4B, SHLD1, SLC34A2, RALB, RPRD2, ZNF649, KIF19, EIF4EBP2, APOA5, DBNDD2, G6PC3, FEM1A, MEAK7, KRTAP5-8, GMPR2, CSNK2A1, KDM5A, MYO1C, MYO16, HIPK4, S100A5, S100A1, SHD,
TTLL6, SFMBT1, SAV1, RBM5, XKR9, FKTN, UCP3, PRICKLE1, GNL1, MS4A4A, ZNF491, NAB2, FAM180B, PGBD1, SOX9, FAM43B, PA2G4, HOXC4, ACP3, GGACT, SETDB1, DTX4, BAZ2B, MYH14, AR,
C1QTNF9, C1QTNF6, RNF20, TAGLN2, CTNNBL1, PPM1J, RING1, FAM131C, POU2F2, SERPINA1, ZNF444, ZSCAN30, SLC1A4, OR51E1, SPI1, CLDN10, C9orf78, MDC1, KY, HOXA10, SLC18A1, CHMP4A, CCDC78, BCL9, TMEM252,
KCTD12, CSF1R, IFFO2, DMRT2, TXN2, SCNN1B, IGSF8, ABCB5, PRR30, EPHA10, CDCA8, DNPEP, MYADM, TCEANC2, PHF1, SERP2, ENTPD3, BCL2L1, HOGA1, KNCN, RAD51D, RAD51B, COPS7B, ZSCAN2, TMEM132D,
MYOD1, PITPNA, CPQ, PRPF3, DEFB118, ERAL1, CCDC167, CAPZB, ADAM29, FOXG1, PSMD9, CDC23, GALNT2, IQSEC1, APCDD1, EYA3, MAFF, RHOJ, RHOB, RHOA, ZNF764, GPR153, FNBP1L, PRDM2, REM1,
TMC2, PBX2, RASSF5, IL6R, SPEG, MSI2, IDUA, SLC35B2, GTPBP1, PHYHIPL, G6PD, KCNIP2, FBXW4, ADAMTSL5, TCAF2, GPR26, HEXIM1, STAU1, PRY, PTGR3, IFI44L, BORCS8, PCBD1, HYAL3, ASB16-AS1,
GCDH, EFNA5, LCE1C, ZNF503, SLC6A2, ABCC2, PRKAG3, PRY2, CAPN10, PLEKHA5, UBL4B, SEMA3G, THG1L, PGLYRP1, ZYX, DDX11, RASD1, VASP, COMMD6, GRID1, TSEN2, RCVRN, FKBP6, NACC1, GLDN,
EHMT2, POMT2, SLC38A3, SLC23A2, NECTIN1, CEL, ABCB8, CTXN1, LRP1, MAP6, HK1, SIRPG, UBE2R2, WBP2, EMILIN3, SEC14L1, TTC9B, TBXA2R, SPATA2, KLHL40, MIEF2, LHFPL5, SYN2, EDN2, GAL3ST3,
AXL, PLA2G4E, PRUNE1, LSS, RGR, NUTM2D, SLC7A8, JUP, CHAD, GPAT3, DLG4, DNAJB6, HRAS, LPO, KMT5A, CHD1, GPRIN1, MUC21, PSCA, PYM1, KRTAP4-11, TP53TG3B, TP53TG3C, KCNMB1, GYPA,
PGAM1, CDC42, GSTM1, GSTM2, ATP8A2, TNK1, PGAM4, ALOX15, ATP11B, TRH, TOR4A, AKT1S1, CYP11B1, CD6, DNM1, UPK3B, LYRM4, FAM3D, C1orf210, ARL5B, CARINH, CLDN9, PTGDR2, GIN1, CMTM7,
AMPH, STXBP1, CDK4, TFE3, RPH3AL, DESI1, RNF26, BARX2, SRPRA, PACSIN1, TMEM115, STAC2, MRC2, PARVG, GPM6B, PAF1, ABHD14B, RAB37, SLC2A5, KRT81, MNMIP1, ELOVL2, SEMA4G, ADPRHL1, PARVA,
PDK2, ALPL, BCL3, ABLIM2, EEIG1, NKIRAS2, MINDY4, CTSA, YWHAQ, YWHAH, PRSS46P, SLC4A2, ARFRP1, PATE4, IFRD1, DSP, MROH8, PKIG, NIT1, HCFC1R1, SORCS1, CLMB, RNASE13, CXCR3, SYNE1,
CST7, TSKU, DNAJB12, KIAA1549, ALDH1L1, PMEPA1, QSOX1, NUTM2G, SLC7A4, SLC7A5, IL36RN, FGF11, XYLT1, COL5A1, ABCD1, CASR, ADAM21, LOXL2, RDH16, HOXB8, SETD4, DZIP3, CD180, NDUFB4, MYO1D,
DBNL, YJEFN3, SMIM3, BRINP2, KCNJ4, AIFM3, GSTM4, LAMC2, ZNF667, C5orf63, PPARD, SEPTIN4, ARHGEF40, DZANK1, CDX2, PTPRN, LTBP2, RAB11FIP1, CBLN3, C1orf162, MUL1, TFEB, RNMT, PMP22, IQGAP3,
BMPR2, MVB12B, HTR3D, TNIK, TCP10L2, AP1G1, MYEOV, APRG1, ALDOA, PHOX2A, TSPAN11, FANCA, OVCA2, FOXP4, TPCN1, LOC401052, ZNF598, FBXL22, ZNF337, P2RX1, TIPE2, SH3GLB2, ENTPD2, SLC29A1, GTF3C1,
TMEM201, KLF2, LRRC4B, KRT8, RORC, ZNF471, C4orf51, RAB3IL1, PLXND1, STARD9, WARS1, XYLT2, CYP2W1, DNAJB2, PADI4, CASK, RP9, ZNF407, SLC25A25, NRG2, DBNDD1, RHOG, SH3GL1, WDR86, PLXNA1,
RETREG3, PTK2, KCNIP3, GANAB, RAB2B, CD151, RPL32, ADAMTSL2, FGFR1, RFTN1, C11orf86, KMT2B, ASB16, CSMD3, FN3K, AP1M1, SHC2, P4HA3, SIRPB1, C1orf226, TINAGL1, ATXN2L, SPSB4, ANKRD23, REXO1L1P,
SEPTIN9, SEPTIN5, MVK, HLCS, PIGU, CES3, PVRIG, SYNJ1, HCN4, GLS, SCRT2, UBLCP1, PODXL, CCDC124, OPN4, STPG1, PNPLA6, ARL8A, CSF1, TAF11, MAP6D1, PES1, ABCC12, TBC1D3B, TBC1D3C,
TBC1D3F, STX1A, MRTFA, CHST3, SIDT1, DLGAP3, SMPD4, FBXO10, LGALS9C, FAIM2, GOLGA6L6, EFCAB13, NPTXR, SLC25A34, GPC6, CDH23, FAT2, PRTN3, AFF2, HERC2, SHFL, MKNK2, STIM1, TOM1L2, CDRT4,
ALPG, C2CD4C, GLG1, CREG1, PHETA2, UBE3C, AHDC1, CDR2L, TAMALIN, CABP5, DYTN, DES, ACE, RAP1GAP2, ARPC4, ANKRD33, TIMP2, FADS2, JPH4, SEZ6L2, LOXL3, PITX3, RHOC, HOXB4, CENPM,
ATAD3C, ATAD3A, ANKRD45, GPA33, LGALS9, TBC1D3, ATOH8, TRIM41, TNS4, BSG, NDUFA3, HEXA, TAL1, SFXN3, MSN, TMEM198, TBX15, RAB1B, VANGL2, CARD10, PATZ1, RNF213, KDM3B, ZRANB1, ELAVL3,
GOLGA6L1, DEDD2, PRKCE, SSBP3, BAZ2A, PRR12, CASKIN2, SLC35A4, PXDC1, HCFC1, ATP6V1G2, RTL8B, RTL8C, SH3BP1, FASTKD2, SERAC1, TBC1D3H, ZNF195, ALX4, GRAMD2A, NFIC, ANKS1B, TBKBP1, GDI1, EFCC1,
GPC3, DPH1, BCL2L13, HOXA7, CTSD, BCORL1, TSR1, ARL13A, BEAN1, TRAPPC9, INF2, P2RX6, MTUS1, EFHD2, POU6F1, SLC47A1, MTPAP, CACTIN, AQP6, ADGRA2, HDAC8, FAM86C1P, RBMXL1, ARHGAP23, PRKACA,
MAU2, DACT1, MRPS27, HTR2C, LMTK3, NAV2, ZKSCAN5, DMTN, NTSR1, ZNF385A, UTP11, C5AR1, RAB8A, VSIG10L, BCAS1, AGPAT1, SYS1, MED12L, KCNK15, GNB2, PRELID1, KLHL26, R3HDM4, ADAMTS16, VASH2,
RBFOX2, KDM5B, SYNDIG1, AAMP, NCBP3, CX3CR1, GNAT1, SFTPB, WASF2, MFAP4, KATNAL2, CCDC69, ZBTB42, NF1, DOLPP1, SMARCD1, SLC26A1, WDR88, HMGXB3, KDELR1, DOT1L, ARHGDIA, MICAL2, PITPNM2, U2AF2,
CSDE1, SH3PXD2A, OST4, PTP4A3, POLR2C, PRKCG, GPATCH8, GLI3, DDX18, ANAPC15, GATA4, TRABD, VSIR, SPIC, BGN, RAD9B, NPY2R, MMAB, NCOA4, AP1S1, ERF, MESD, NRP2, AGAP2, PLD2,
SCO1, KBTBD4, ZYG11B, SORCS2, THNSL2, WDR1, SLC29A4, ABTB2, TMEM62, ZNF629, RIMS3, RARA, HGH1, SRRM2, ARHGAP26, RABGAP1, GAL3ST1, TFAP2A, PHC1, GRK3, UNC93B1, FEZF2, KCNC1, NGFR, DNAJC24,
PSMB11, JPH1, CBFA2T3, MOXD1, NOS1, SGSH, XPO5, SPARC, SHKBP1, PRSS23, CASTOR3P, EXOC7, KANSL1, FIBCD1, MPP2, CCDC136, BEGAIN, ATG4B, CLCN7, CHD3, ZFYVE28, KRT75, CNOT6L, RNF4, AVPR2,
SPECC1L, FAM86B1, TLX1, SIGLEC9, MARCHF4, NIBAN2, DDN, AKT2, COX20, PLIN4, VTA1, ZBTB2, CARD18, NECAB3, KLRC3, ENPP6, CCDC117, PIGR, TOLLIP, ERI3, PAK4, IDO2, GDF11, SLC9A6, CCR1,
CCR7, ALKBH5, SAMD10, GDF6, SYT15, PCP4L1, EEF2KMT, CFAP251, BAZ1A, DUSP4, GLP1R, UNC5CL, LRRC26, SPRYD4, EFCAB12, RBBP8NL, LSM4, YBX2, WDR91, SUPT5H, KLC2, HERC1, WAPL, SEC14L3, CREB3L2,
HCLS1, PNPO, DRD5, SMR3B, DCAF4, KCNMA1, SYN1, COL11A2, LSR, FAM234B, SPECC1, LIMS2, PIK3C2B, PAFAH1B2, USP37, TMEM86B, RFC3, RTN4RL1, REEP6, ADRA1A, GEMIN8, ANXA6, M6PR, DPH6, IL17A,
PRCC, ARL4C, KRTAP4-9, KRTAP4-8, DGKZ, TSPEAR, S100A7A, FAM181B, CCDC32, PTCD1, DLL4, ATF7, PAIP2B, ATP5MF-PTCD1, SULT1A4, SULT1A3, CSMD2, BMP8B, ZBTB47, RUNDC3B, SOX13, RAB14, PRELP, PTGES, RSPO4,
ASF1B, GLYR1, ZZEF1, DNMT3A, DDX46, ERVFRD-1, ERI2, TACSTD2, HAP1, TMEM9, C1QL1, PGLYRP4, CNGA2, RNF185, RASD2, XKR6, COMMD1, DUSP8, CLDN19, PI4KB, ARC, WNT4, ILF3, CDC34, PLA2G2A,
ZNF418, NOTCH4, SLC35D4, TLNRD1, GPR65, FZD10, SYNPO, TECPR1, DRD2, SNX30, CHID1, INHA, PRKD3, UBQLN4, APBA2, MORC4, C21orf58, PKLR, TSPAN10, ZMYND11, TAF4, TSPAN33, DISC1, CARNS1, MLC1,
PDGFB, SPTLC1, TTC33, PFN1, SESN2, PRG2, C1orf35, BSDC1, AARS2, SSH1, UPP2, BTF3L4, ETV6, TRNT1, PRKAA1, NOTCH2NLA, ZNF691, ZBTB38, ZBTB32, RPS6KA2, FBXW8, RGL3, CYP4F11, FGFR3, ARHGEF11,
ZNF185, CCDC149, PSMC2, PHB2, BICDL1, PNMA2, KCNB2, MYRF, EHD4, AKR1C4, CELF3, TRMT61A, SEPTIN6, ST13, RASL10B, MYBL2, WEE1, APC2, FAM78A, PAK5, FLT3LG, DMC1, ADAR, PCBP2, BPHL,
CCR5, ARPC2, STARD3, PNPLA2, TRIOBP, DHFR, STK39, SEMA4A, SLC18A3, OSR1, ABLIM3, KCTD13, POMT1, MARCHF10, USP11, PDE7A, SAMD7, DIPK1B, TTC16, KDF1, NEGR1, LIMS4, ADAM8, ACVR1, BPIFB2,
ENOX2, LHFPL2, DHDDS, HAMP, CSF2RB, CLPB, JCAD, PEAK1, SSU72, LIMS3, ADGRF5, SNRNP40, WFDC10B, SLC25A23, TCF3, GORASP1, FBXL16, ATG4C, REPIN1, GRIN2A, SBF1, KRT76, ENGASE, LEMD3, SUSD6,
PCGF3, MON2, KIAA0930, KAT7, FSCN1, KHSRP, EFNA4, KSR2, PAX1, LRRC58, MICALL1, EMC10, LSM2, SPATA46, SYBU, RHOF, TMEM25, VWA5B2, ZCCHC3, ARID3B, PLEK, ADCYAP1R1, TPBGL, PKNOX2, RGS9BP,
PTPRA, POLR2H, MTMR3, KCNAB1, OAF, TRIR, TMEM41A, NUB1, ATF7IP, LTK, PROM1, CCDC43, FAM228A, F11R, DUSP2, CNP, ZNF527, NR1D1, LRRC27, SYT2, ACSS2, LRRN4, ADAM19, C20orf96, SCN1A,
JARID2, IP6K1, UBL4A, HS6ST1, ANKRD52, RBM20, MAML1, CHKA, CHI3L1, LTO1, TMED1, DELE1, PHF21A, OTUD7B, DHFR2, CXCR1, UBQLN2, LCNL1, RNF111, NUP98, SLC38A12, RNF19B, JMJD6, HSPB7, PDCD1,
SHMT1, LCP2, CACNA2D2, PIK3R2, REEP4, STAG3L1, TCN2, PARD3B, SETD1B, ARL4D, FLT4, EPHB3, ITIH5, GMPPA, RNF38, POLR1H, BMP7, CAP1, GNAZ, FOXJ1, TBC1D22B, ZBTB39, ERLIN2, LCN10, OXTR,
ARSD, VRK3, HECTD4, ASPH, PEX10, PPP1R1B, TNNI1, TRIM14, WHRN, MOCS3, CD276, HEATR1, HEATR9, PTMS, CAMK1, TMEM145, HABP2, TSSK6, PPP2R5A, BBS1, FYN, NAV1, SH2B1, SELENON, GPSM3,
LAMA3, ATCAY, DECR2, TMEM106A, KCNQ4, NTM, SPTAN1, ZNF74, TEX28, SYP, C2orf81, AHRR, NUCKS1, LDLRAD3, KLC4, DCTN3, ITGA10, DDRGK1, PLLP, FAM219A, CIPC, DUOX1, IKBKG, MGRN1, ZNF2,
MARCKS, SPTBN2, ZHX2, C1RL, CERCAM, PIK3R3, KCNH1, NIPSNAP1, TCF19, GIT1, LTBR, MRRF, UBE2NL, PBX1, BCR, RAPGEFL1, ETNK2, ARRDC5, TMEM217, EIF4G3, SDF4, MYORG, SCN5A, ACIN1, NOS1AP,
SPRY4, SOX12, ZNF469, WNT3A, LRTOMT, SLC16A11, TRIM33, DDB1, PLAGL2, SUPT6H, ZBTB4, MAPRE3, RELL1, CD93, MALL, CD4, ZNF780A, GJA5, BAX, VSX2, MAX, NAAA, ZNF576, UBXN7, FANCF,
RANBP3, PGLYRP3, BEST4, PCMTD2, STRN4, ST6GALNAC6, COMMD5, COL3A1, JRK, FLAD1, C22orf39, HPGDS, KCNA5, SPATA12, HLA-A, RBPJL, ADIPOR1, EIF4EBP1, PHF23, GFRAL, HLA-DOA, TBX2, SUPT4H1, IGF2, ZFP90,
HSPBP1, KIAA1958, CRTAC1, TTI1, NAALADL1, UBQLN1, DAPK1, RFX1, ATAT1, CCL22, SULF2, TTBK2, KRT13, PIP4K2B, TBC1D2B, HLA-C, SMOX, MXD4, PRXL2B, HYOU1, GNB3, NRGN, PRDX5, TP53, FGF5,
RHEB, TRIB1, RAVER1, EPHB6, EVPL, PPP5D1P, AIPL1, NAA11, STC1, FOXL2NB, KCNE5, CIT, STRADA, PER1, SNPH, SUSD2, SLC39A1, ARSA, SIGLEC1, NUDT3, CALN1, NCOR2, GFOD1, AIF1L, SBNO2,
RRAS, MYBPC3, DTL, CYB5R3, LRFN4, SLC25A18, CLIP2, CXCL12, VAT1, STXBP2, S1PR3, HAPLN3, TLR9, CREB3L1, C19orf48P, CCDC120, IDS, RBM43, POLR1G, PNPLA4, SYT12, SPC25, FRMD4A, RPS10-NUDT3, CNNM2,
AHCYL2, TKFC, SNU13, LRRC75A, TGIF2

Set: hsa-miR-4728-5p
Link: http://www.targetscan.org/cgi-bin/targetscan/vert_70/targetscan.cgi?mirg=hsa-miR-4728-5p
